Organism: Mus musculus
Source: miEAA, NPInter mature

microRNAs (9):
- mmu-miR-132-3p
- mmu-miR-1942
- mmu-miR-212-3p
- mmu-miR-216b-5p
- mmu-miR-327
- mmu-miR-493-3p
- mmu-miR-539-3p
- mmu-miR-654-3p
- mmu-miR-883b-3p

microRNA set: Nup98
